Set: coenzyme a metabolic process
Species: Homo sapiens
Database: Harmonizome dataset GO Biological Process Annotations 2015
Description: The chemical reactions and pathways involving coenzyme A, 3'-phosphoadenosine-(5')diphospho(4')pantatheine, an acyl carrier in many acylation and acyl-transfer reactions in which the intermediate is a thiol ester. (Gene Ontology, GO_0015936)
Link: http://amigo.geneontology.org/amigo/term/GO:0015936
Set type: biological process

Genes (18):
- ACACA (acetyl-CoA carboxylase alpha)
- ACACB (acetyl-CoA carboxylase beta)
- ACLY (ATP citrate lyase)
- ACOT7 (acyl-CoA thioesterase 7)
- COASY (Coenzyme A synthase)
- CROT (carnitine O-octanoyltransferase)
- DCAKD (dephospho-CoA kinase domain containing)
- HMGCR (3-hydroxy-3-methylglutaryl-CoA reductase)
- MCCC2 (methylcrotonyl-CoA carboxylase subunit 2)
- MCEE (methylmalonyl-CoA epimerase)
- MLYCD (malonyl-CoA decarboxylase)
- NUDT7 (nudix hydrolase 7)
- PANK1 (pantothenate kinase 1)
- PANK2 (pantothenate kinase 2)
- PANK3 (pantothenate kinase 3)
- PANK4 (pantothenate kinase 4 (inactive))
- PPCDC (phosphopantothenoylcysteine decarboxylase)
- PPCS (phosphopantothenoylcysteine synthetase)
